3-oxoacyl-[acyl-carrier-protein] reductase (NADPH) activity
Xenopus tropicalis, Gene Ontology annotations

Catalysis of the reaction: (3R)-3-hydroxyacyl-[acyl-carrier protein] + NADP+ = 3-oxoacyl-[acyl-carrier protein] + NADPH + H+.

Identifier: GO:0004316
Synonyms: 3-oxoacyl-[acyl-carrier protein] reductase activity; 3-oxoacyl-ACP reductase activity
Parent terms: is a oxidoreductase activity, acting on the CH-OH group of donors, NAD or NADP as acceptor
Aspect: molecular function
Evidence codes: IEA electronic annotation

Genes annotated directly (1):
- fasn (fatty acid synthase): enables, IEA
